ALAGILLE SYNDROME 2
Homo sapiens, Rat Genome Database disease ontology annotations

Identifier: DOID:9008932
Synonyms: ALAGILLE SYNDROME DUE TO A NOTCH2 POINT MUTATION; ALGS2
Parent terms: is a Alagille syndrome
Evidence codes: IAGP association of genotype and phenotype

Genes annotated directly (1):
- NOTCH2 (notch receptor 2): IAGP from ClinVar; IAGP from OMIM; IAGP from ClinVar PMID:19445024; 1 more
